Organism: Rattus norvegicus
Source: Rat Genome Database, Mammalian Phenotype annotations

Genes whose perturbation gives this phenotype (4):
- Aspa (aspartoacylase): PMID:27026062
- Ccdc39 (coiled-coil domain 39 molecular ruler complex subunit): PMID:31771992
- Dop1a (DOP1 leucine zipper like protein A): PMID:24863653
- Lpin1 (lipin 1): PMID:21715287

Phenotype: dysmyelination
reduced amount of myelin present in the form of a myelin sheath surrounding an axon due to defects in the synthesis and formation of myelin
Identifier: MP:0013438
Synonyms: hypomyelination; reduced myelination
Parent terms: is a abnormal myelination
